# regulation of exocytosis

Organism: Sus scrofa
Source: Gene Ontology annotations
Aspect: biological process
Evidence codes: IBA biological aspect of ancestor; IEA electronic annotation; ISS sequence or structural similarity

Any process that modulates the frequency, rate or extent of exocytosis.

Genes annotated directly (4):
- LGI3 (leucine rich repeat LGI family member 3): involved in, IBA; IEA
- RAB3A (RAB3A, member RAS oncogene family): involved in, ISS
- RALA (RAS like proto-oncogene A): involved in, IBA; IEA
- SEPTIN5 (septin 5): involved in, IBA; IEA

Genes annotated directly: involved in, IEA (5):
HAP1, RAB21, RAB3D, STX4, TPCN2

Genes annotated directly: involved in, IBA (4):
RAB33B, SEPTIN4, RAB37, SEPTIN1

Further genes annotated to more specific terms (86):
RAP1A, ATP13A2, LAMP1, FERRY3, WNT7A, SNX4, FGG, MC5R, PLA2G3, SYT13, CD84, DOC2G, AP1G1, VAMP7, HYAL3, PRKCG, RIMS3, SYT5, VPS4B, PREPL, SDC1, RPH3A, DVL1, RAB27A, RUFY4,
CSPG5, UNC13D, RAB27B, RAB9A, KCNB1, IL1RAPL1, RAB5A, VPS18, SV2C, LOC100625711, SYT12, SYT3, NLGN1, SYT10, GPR151, SNCA, ATP9A, CD177, CPLX1, CHMP2A, SYT2, EXPH5, SYT7, VAMP8, ZP3,
SYT9, FBXO45, CBARP, MICAL1, FES, RAB2B, SYTL4, SYT4, SYK, DTNBP1, STXBP1, SYT1, ITGB2, CACNA1I, DOC2B, F1RTW1, SV2B, BAIAP3, FGR, VPS4A, SYT8, CACNA1G, CACNA1F, CCR2, DOC2A,
SNF8, STAM, STXBP3, CACNA1C, ANXA1, SNAPIN, SPHK2, LRRK2, RAB15, RIMS1, F2RL1

Identifier: GO:0017157
Parent terms: is a regulation of vesicle-mediated transport; is a regulation of secretion by cell
Regulates: regulates exocytosis
Child terms with annotated genes: negative regulation of exocytosis (12); positive regulation of exocytosis (47); regulation of exocytic insertion of neurotransmitter receptor to postsynaptic membrane (1); regulation of regulated secretory pathway (69); regulation of constitutive secretory pathway (2); regulation of exosomal secretion (8)
